Organism: Homo sapiens
Source: Harmonizome dataset TargetScan Predicted Conserved microRNA Targets
Set type: microRNA
Association: target gene-microRNA associations predicted using conserved miRNA seed sequences
Measurement: association by computational motif search

Genes (309):
LACC1, SLC4A4, PKNOX1, ACSL3, SEPTIN10, LAYN, RHOB, OLFM1, GALNT18, SORBS1, SYAP1, WDR62, SEPTIN6, INPP5B, NUP210, ATG7, ZNF772, TENT5A, PAX6, CBX5, SP3, PARP1, CYTIP, ELK4, TBC1D17,
FBXO8, ARMCX1, ACVR2A, POLDIP2, TGFBR3, SRSF10, GTSF1, RBMS2, TSHZ3, SLC8A1, ZNF706, PURB, RRAS2, FBXW7, CBLB, CDK17, RIBC1, RUBCNL, SLC25A32, ZXDB, LMO2, ITPR3, KPNA1, ATP7A, DCAF12,
HSP90B1, CENPN, LRRC19, SLC39A1, PDS5B, TAS2R20, RNF34, SACS, RASA1, SREK1, CALML4, LELP1, SYNRG, FOXO3, RPS6KB1, CNEP1R1, SLC37A3, FOXO1, GON7, PDZD11, ATP2B1, ANKRD40, SRP19, USP42, NFIB,
RGS1, IGF1R, MID1IP1, ZXDC, LCORL, MYH10, UHMK1, APC, MYO1B, RCN2, USP16, TNNI3K, FPGT-TNNI3K, TMEM64, CCDC85C, ECT2, PTBP2, NLRP3, ATP10D, RUBCN, MAP4, SNCA, UBE2W, PFN2, PRDM1,
SCARB1, LETMD1, NFIA, CTSV, RBM20, UBE2A, SCAF8, CSPG5, WDR77, MEF2D, INPP4A, STIM1, IL6ST, STK39, MSMO1, ARMC1, MTPN, RYBP, FGFR2, GNA13, GFPT1, CLSTN1, ADCY7, NFASC, ANKRD17,
ZFHX3, NUCKS1, PDE4D, F3, MPZ, BRPF3, BRMS1L, PIWIL3, PURA, SLC26A7, SCN2A, ARID1A, DENND5B, CRIM1, ABHD13, SSRP1, FAT1, ATP1B1, PTPN14, SCN1A, RC3H1, XKR6, NDP, DOCK2, SCN3A,
SINHCAF, KAT6A, RAP2A, TMEM178B, FRMD4A, ZZZ3, SMARCD1, LIF, NUTF2, COPS8, LRP12, ZBTB18, STYX, CCT3, RIPK3, ADGRB3, SYNCRIP, EPAS1, ARFIP1, UBXN1, DSEL, MAFB, UCP3, PHF19, ARPP19,
TMC5, CHUK, CSNK1G1, TENT4B, HHEX, COPS2, SHOX2, DDIT4, NUP160, PLEKHH1, AEBP2, BRINP3, TSPAN5, ANKFY1, WDR43, EEIG1, ZNF395, HLF, PDS5A, ERC1, SELENOT, CNOT2, ELF5, VAMP2, KIAA1755,
RALGPS2, LONP2, PEX16, NAA50, TRIM3, TMEM47, GARRE1, CCNT2, SNTN, RNF4, SETBP1, SPTLC2, GPR155, TENT5C, FHIP2A, TBC1D4, SH2B3, CD83, VAV3, SMOC1, SLC23A2, KMT2C, SLC24A2, CYP4V2, RIMS3,
SOX11, EIF4E3, PRKCE, XPR1, APOBEC4, MOSPD1, PLAGL2, KANSL1L, VTI1A, KCNMA1, WBP1L, GRAMD4, LARP4, UQCC1, PAPOLB, FZD4, HNMT, U2SURP, SP1, EYA3, EML4, SRGAP3, NCS1, PSMA5, ATXN7L1,
CUX1, MBNL1, NLGN2, ZNF507, OTUD4, ULK2, EBF3, DNAJC6, SPRY3, MTMR2, PLA2G6, FIGNL2, VCPIP1, MEF2C, SOX6, E2F1, TET3, ELL2, ZEB1, UBTF, PIK3C2A, SLC35F1, MYBL1, ITGA3, PHIP,
HIPK2, PSD3, ARHGAP5, SPATA13, ST3GAL1, RBBP4, PRKACB, TBC1D15, TLK2, FAM199X, TRPS1, C17orf75, NCOA1, ZFX, VPS39, TXLNG, RAB8B, SECISBP2L, MAF, FAM120C, POU2F1, ATG13, PTAR1, SPRED1, HDAC4,
CREBZF, CLYBL, TNRC6B, ZCCHC14, ZIC1, ST8SIA3, PRR14L, PDPK1, MBNL3

Gene set: hsa-miR-223
Link: http://www.targetscan.org/cgi-bin/targetscan/vert_70/targetscan.cgi?mirg=hsa-miR-223
